Organism: Homo sapiens
Source: miEAA, miRPathDB GO Biological process mature

microRNAs (8):
hsa-let-7a-3p hsa-let-7b-3p hsa-let-7f-1-3p hsa-miR-148a-3p hsa-miR-300 hsa-miR-381-3p hsa-miR-4666a-3p hsa-miR-98-3p

microRNA set: chorionic trophoblast cell differentiation
